# axonemal basal plate

Organism: Bos taurus
Source: Gene Ontology annotations
Aspect: cellular component
Evidence codes: IBA biological aspect of ancestor; IEA electronic annotation

Part of the axoneme consisting of a highly electron-dense region at the distal end of the ciliary transition zone within the axonemal lumen at which the axonemal central pair of microtubules is connected to the rest of the axonemal structure.

Genes annotated directly (1):
- WDPCP (WD repeat containing planar cell polarity effector): is active in, IBA | located in, IEA

Identifier: GO:0097541
Synonyms: axoneme basal plate
Parent terms: is a cellular anatomical structure; part of axoneme
